# P6.papl

Organism: Caenorhabditis elegans
Source: Alliance of Genome Resources curated wild-type expression

Left daughter cell of P6.pap, fuses into hermaphrodite vulF syncytium.

Genes expressed here (4):
- zmp-1 (Matrix metalloproteinase-A): (Nematoda Life Stage, in situ reporter) PMID:11060231
- nhr-57 (Nuclear hormone receptor family member nhr-57): (Nematoda Life Stage, in situ reporter) PMID:31126994
- lag-2 (Protein lag-2): (Nematoda Life Stage, in situ reporter) PMID:21596897
- egl-17 (uncharacterized protein): (Nematoda Life Stage, in situ reporter) PMID:12710960

Identifier: WBbt:0004454
Parent terms: is a vulval syncytia precursor
